iModulon: Pyroglutamate iModulon
Species: Sulfolobus acidocaldarius DSM 639
Database: iModulonDB, dataset modulome
Category: Amino Acid & Nucleotide Biosynthesis
Method: independent component analysis of an RNA expression compendium
Expression variance explained: 1.48%

Member genes:
- apc3_2 (SACI_RS09845): hydantoinase subunit beta [Amino acid transport and metabolism]
- Saci_2037 (SACI_RS09850): DUF917 domain-containing protein [Function unknown]
- Saci_2038 (SACI_RS09855): hypothetical protein
- codB (SACI_RS09860): cytosine permease [Nucleotide transport and metabolism]
- huyA (SACI_RS09870): hydantoinase/oxoprolinase family protein [Amino acid transport and metabolism]
- apc4_2 (SACI_RS09875): hydantoinase B/oxoprolinase family protein [Amino acid transport and metabolism]
